Organism: Homo sapiens
Source: Probes & Drugs

Targets (4):
- OXTR (oxytocin receptor): cellular pActivity 10.0
- AVPR1B (arginine vasopressin receptor 1B): cellular pActivity 6.75
- AVPR2 (arginine vasopressin receptor 2): cellular pActivity 8.46
- AVPR1A (arginine vasopressin receptor 1A): biochemical pActivity 7.39; cellular pActivity 7.96

Compound: demoxytocin
